positive regulation of abscisic acid-activated signaling pathway
Homo sapiens, Gene Ontology annotations

Any process that activates or increases the frequency, rate or extent of abscisic acid (ABA) signaling.

Identifier: GO:0009789
Synonyms: positive regulation of abscisic acid mediated signalling; up regulation of abscisic acid mediated signaling; up-regulation of abscisic acid mediated signaling; upregulation of abscisic acid mediated signaling
Parent terms: is a regulation of abscisic acid-activated signaling pathway; is a positive regulation of signal transduction
Regulates: positively regulates abscisic acid-activated signaling pathway
Aspect: biological process
Evidence codes: IDA direct assay

Genes annotated directly (1):
- LANCL2 (LanC like glutathione S-transferase 2): involved in, IDA PMID:19667068
